Organism: Homo sapiens
Source: Harmonizome dataset GeneRIF Biological Term Annotations
Set type: biological term
Association: gene-biological term associations from literature-supported statements describing functions of genes
Measurement: association by literature curation

Genes (634):
LACRT, TLR7, SNAI2, GAS6, SIRPA, AGTR1, AKT1, FGFR2, GNB3, MIR132, THBS1, PKM, NEDD8, FEN1, SORT1, DMTN, SOX2, SQSTM1, CCND1, PTGS1, MSH5, VWA5A, PDE4D, PCID2, RAB7A,
ATF2, FGF2, ANXA2, CD2, HSPB2, BECN1, PLCG1, RAB11A, TGFB1, NOTCH3, TNFSF13B, RBSN, RAC1, STK38L, BRAF, TP63, PPP3CA, APEX1, PARG, ESR1, AGER, BUB1B, CCDC88A, AMBRA1, CTCF,
C4A, GPR39, ITGA3, RASA1, RB1, KIF5B, PCM1, TRIM28, HBB, LIG4, ATR, EIF2A, H2AX, PRL, TWIST1, POLD1, RAB3B, SKI, WARS2, TERT, NEDD9, HNRNPK, GATA1, KCNA3, ERRFI1,
AURKB, CDKN2A, SUMO1, RAP2A, MTOR, AIFM1, FLT3, TIMP1, H1-4, SPRTN, ASCL1, KRAS, S100A13, EIF2AK3, SLC16A1, MSH2, BTRC, PCBP2, KLF2, CCNB1, PPIE, GBP1, NFASC, PDE7A, MIR206,
CYP2D6, FOXP3, UHRF1, TTN, RTKN, FRS2, HTRA2, PRKCB, PCNA, CYTH2, DCUN1D1, HPSE, CCR7, GATA4, KMT2A, AR, UPF3A, ERCC6, RAB32, SUN2, APOBEC3G, CXCR2, VEGFA, ATM, TRIB3,
SLC23A2, SIN3A, TIMP3, RILP, IL10, C1S, ZHX3, RASGEF1A, VEGFB, HMOX2, DOCK9, BRCA1, KIF2B, KARS1, ITGA1, KLF1, RASA3, SMAD4, APC, KIF11, MAD2L2, TGFB3, ARHGAP1, FGF9, XRCC4,
MFN2, PRDM16, TSHR, HSD11B1, IGF1, FOXO3, CBX7, GCK, BCAT2, PSMB8, RASSF5, RAB6B, RAB27A, CDH1, CNTF, GNAI3, ARF6, KCNMA1, RHOA, SERPINB5, BOLL, TAB3, HGF, ZKSCAN3, ESR2,
ANXA1, CDH2, GATA2, PRKD1, GNAO1, CD9, CITED2, MYD88, ATP5F1B, MMP2, CDK4, TNFSF4, SP3, EPO, RCOR1, MAFB, RHOH, BCL2L1, MDFI, SOX9, TNF, CDK1, PPARG, CPT1A, HDAC2,
ERBB2, CEACAM1, GOLGA4, FGFBP1, PANX3, TSLP, SUN1, FASTKD2, NT5E, TET1, FSTL1, ADAP1, PTEN, MIR429, ALOX15, YWHAQ, CCAR2, BORA, NTRK1, HCRTR1, SACM1L, ABHD2, HNRNPH1, BCKDHB, PTGIR,
NR1H2, CCK, SGO1, BID, TIMP2, STUB1, ITGB3, CENPI, DISC1, BCL6, PRNP, PDHA1, IL2, ADRB2, ETS2, NQO2, IL21, GRK6, MAPKAPK2, SOS1, AIMP2, BMP4, CXCL8, IFNG, CDT1,
PDE5A, AMD1, CD48, NME4, SOD1, DOCK2, GMNN, KAT7, P4HB, SRSF5, MDC1, TNK1, VSNL1, PTK2B, MAPK14, RAP1A, PRKACA, CXCL12, MIR17, RRAS, NGF, NHEJ1, NPHS1, DDR1, NOS3,
LIN28A, AGTR2, RAB5A, SCN5A, RUNX3, NFE2L2, MAVS, KHDRBS1, PLCB2, SMARCA4, GNAI1, CEBPB, G3BP1, RAC2, MSH6, PRKCI, IRF6, TRAF2, IGF1R, IGIP, MED26, NOTCH1, PMS2, STIM1, ADORA3,
EGR2, EGFR, PAK4, PDK3, LYN, RAB31, NOD2, ARRB2, INS, MAP2K1, FN1, HOXD13, MDM2, EIF2S1, CDC20, KDM6B, CXCR1, SYNE2, PMEPA1, HDAC7, PLXNB1, TOMM70, HCK, CLASP1, PRKDC,
MAD2L1, NOX1, CXCL10, CARD8, H3C11, IGF2, PARP1, CD4, SPP1, FMR1, CREM, PDCD6, MYO5C, CNR1, YTHDC1, NOX4, PRKCQ, F13A1, CKS1B, PDIA2, SDC1, RPS6KB1, FGF1, SYK, USP2,
LHX9, SWAP70, SNAI1, VIP, HSPA9, FERMT3, PRKCE, CIITA, PTPN11, IL17A, ITGB2, TBX3, ITGB3BP, FOXD3, MNT, STK26, FOXO1, NBN, PLA2G4A, MYC, AICDA, KCNK9, MMP1, SIRT1, TP53,
H3-4, UPF3B, SATB1, F11R, POMP, EYA2, MIR200A, MIR208A, CTNND1, PIN1, HDAC9, ELAVL2, MIR198, RHEB, RHEBP1, IGHM, KSR2, TAB2, CRYAB, ADD1, LPL, DPYSL2, SKIL, ANGPT2, MRTFA,
TOP1, CDCP1, ZEB1, MAT2B, RHOT1, RHOB, RIPK1, NPPB, EEF2K, BDNF, ACSL1, DMRT1, S100A4, SREBF1, CYLD, MUC1, OPRD1, BRCA2, PRKCD, KAT2A, HMOX1, PXN, MIR181B1, G0S2, PTMA,
RGS4, EID1, NHERF1, MMP9, CEBPA, ATP5IF1, KCNJ11, KCNIP3, MIR21, HIC1, CENPE, CRP, PROM1, MAPK3, ZC3H15, ROCK1, KCNK3, COL2A1, SPAG5, NFKB1, TEFM, ITGA7, NOS1, NUP153, MET,
FANCI, CLK2, ITGA2, PTPRC, SIRT6, MNAT1, CASP7, ANXA5, SSB, CD34, HSPA5, AXIN1, EDNRB, CTBP1, DYNLL1, VCL, TOPBP1, FGFR1, ALKBH1, EIF3E, RAB38, KCNH2, HMGA1, ITGA2B, ADRB1,
RIGI, PKD2, NEWENTRY, CDKN1A, POLH, NRIP1, MIR203A, CHMP3, TPM1, CCN2, ELANE, NFYA, RAF1, ERCC3, AURKA, MITF, ORAI1, NLRC5, IL4, RHOT2, PTGS2, CHEK2, JAK3, PIK3CA, B2M,
UBA1, IL6ST, PTTG1, CYCS, GSN, ZBTB7A, CALD1, NOS2, TNNI3, ZAP70, IL27, YBX3, PRKAR1A, TNFRSF13B, PDCD6IP, OSM, TCF7L2, PDHA2, RARA, SHMT1, DKK3, XPC, PRSS1, MIR200B, APOBEC3F,
FASLG, IYD, IGFBP2, TGM2, MYBBP1A, EXOC6, ATP2A2, TRO, C1R, OSTF1, RAP1GAP, ATF4, RAN, SOD2, EXO1, AQP1, SLC2A1, ABL1, C5AR1, ETV1, RHBDF1, BUB1, SYNE1, IL32, GNA12,
MEST, UGT2B7, PRKG1, CARD11, XIAP, PEBP1, NUP98, STAT3, IL3, OPA1, ABL2, SAA1, OMA1, ENG, NIPBL, SFN, DDB2, CASP3, SUPT6H, CTSB, ARF1, GPR119, HRAS, GCKR, EFNA3,
KDM1A, CDC42, RAB8A, GIT1, TSIX, ROMO1, JAK2, CXCR3, RGS3, MIR663A, DRG1, MAPK1, HOXC4, HIF1A, SMARCA2, SRF, SRSF1, UVRAG, PIDD1, SRC, RUNX2, DCLRE1C, ARRB1, MIR200C, CDC6,
S100P, DLL4, ERCC2, POLB, SSTR2, VDR, FBLIM1, HAND1, STAT5A, NSD2, PRDM2, PRKD3, KCNJ2, CDK5, DLX1, DDIT3, PDX1, ITGAV, PEX5, BCL2, NIN, BCL11B, GRM6, CFTR, CD40,
MMUT, SERPINB2, BCL11A, MYOCD, TRPC4, IGH, IQGAP1, MAX, SHC1

Set: switch
